# growth plate cartilage development

Organism: Homo sapiens
Source: Gene Ontology annotations
Aspect: biological process
Evidence codes: IEA electronic annotation

The process whose specific outcome is the progression of the cartilage that will provide a scaffold for mineralization of endochondral bones as they elongate or grow.

Genes annotated directly (1):
- NPR2 (natriuretic peptide receptor 2): involved in, IEA

Further genes annotated to more specific terms (8):
ATF2, CER1, CTDSPL2, NPPC, RARG, SOX9, STC1, TSKU

Identifier: GO:0003417
Parent terms: is a cartilage development involved in endochondral bone morphogenesis; is a connective tissue development; part of endochondral bone growth
Child terms with annotated genes: growth plate cartilage chondrocyte differentiation (6); growth plate cartilage chondrocyte proliferation (3); growth plate cartilage morphogenesis (1)
